TP73-AS1
Homo sapiens, miEAA, NPInter precursor

microRNAs (12):
- hsa-mir-122
- hsa-mir-148a
- hsa-mir-148b
- hsa-mir-181c
- hsa-mir-191
- hsa-mir-206
- hsa-mir-24-1
- hsa-mir-32
- hsa-mir-6838
- hsa-mir-98
- hsa-mir-99a
- hsa-mir-99b
